Organism: Homo sapiens
Source: ChEA3 tissue library, cervix
Content: genes co-expressed with the factor in samples of this tissue

Co-expressed genes (300):
SCOC, CROT, RNF6, STAM2, HNF4G, CHMP2B, IFI27L2, UFL1, SERINC3, GPRASP3, PRDM8, MLF1, GNA13, NECAB1, B3GALNT1, MOCS2, LACC1, ARFIP1, TBC1D19, TMEM230, OAT, SNX6, TNIK, LAMP2, LYSMD3,
BCAP29, NEDD1, CRNKL1, B4GALT6, RALB, MTMR6, GSKIP, ACTR10, DSE, C1GALT1C1, COMMD2, TNFSF18, VAMP3, CCDC8, ANAPC13, SMAD9, ELOVL4, AADAT, CGGBP1, TMEM50A, EIF5A2, ADH5, SLC35A5, EXOC1, ZNF391,
UBE2D3, DZIP1, CLDN12, DUSP11, RFX3, OSR1, RBBP9, OSBPL11, XRN2, TMX1, ITGB1BP1, CMTM6, SPMIP4, TRAM1L1, ZNF260, SLC10A7, CNIH1, TMX3, SRP54, ACTR3, TINF2, MOB4, C5orf15, GSPT2, TMEM218,
ZNF25, TRPC1, ATG4A, ARMCX1, SRPX, CHMP3, TP53AIP1, ZNF879, SAV1, ZNF658B, VEZT, IFT57, SUMO1, ZSCAN23, VPS4B, ANTXR2, RGS17, L3MBTL3, ATP6V1D, RGPD1, RNF146, TMEM184C, ARL1, COG6, FAM3C,
AP3S1, PCDHGA7, ASNSD1, HMGB1, FBXL3, STX7, SERINC1, PCDHA11, MAGEE1, RAB14, OSBPL8, ZNF354C, TCEAL8, CCDC28A, HAUS1, HPF1, ARPC5, SLC66A1LP, RAB1A, KLHL20, KIF16B, CREB3, SGCB, PCDHGB5, F2RL1,
LRCH1, AMIGO2, PKIA, SCPEP1, FUT8, C14orf119, SYPL1, TFPI2, RBM18, DYNC1I2, DSTN, IL13RA2, SPCS3, SEC23A, TOR1AIP1, PPP2R5E, ADTRP, PCNP, EOGT, ECHDC1, ZNF709, KCTD8, CTD-2561J22.2, SCFD1, FBXL5,
LRRCC1, CYYR1, SPOP, IFT52, TPT1, CPNE3, RADX, ELK3, SMIM3, MAT2B, SPIN1, PCDHB6, TRIP12, MTMR10, TSLIG3B, COPS8, PRIMPOL, EPHX4, KYAT3, SNHG33, MB21D2, NTM, ZNF730, NAA20, MMGT1,
KCTD10, VTA1, DKK3, EHD3, CNOT6LP1, RIN2, VWC2, PRXL2A, SYT1, ADAM10, VPS26A, AK3, RP11-334L9.1, MAP4K4, CDC42, CD200, MACROH2A2, RAB11A, ZNF577, ABI1, GSTO1, PFN2, ZNF214, PEX2, TMX4,
BORCS7, RP11-435F17.1, LRRC8C, HACD4, RAB2A, ARG2, QKI, TMEM17, PAFAH1B2, NUDT11, TRAPPC6B, FYTTD1, ZNF354A, LCA5, SRP9, PBX3, PI4K2B, RBP1, MAPK6, SMIM43, TWSG1, SNX7, CNTNAP3, AC013461.1, YIPF5,
WASF3, AIDA, BLOC1S5, ZNF287, COMMD8, MAPRE1, ZNF518B, PRKAG2, MPHOSPH6, RMI1, BTBD10, IL17D, UBE2J1, IER3IP1, IL20RA, UBE2QL1, ANXA1, SLC26A7, PAK2, TBX18, XRCC5, RNF20, ZBTB38, TMEM167B, CAMK2N1,
CWC27, GOLGA5, SLC44A1, HS3ST3A1, TNFRSF8, FBXL21P, CORO1C, DENR, PPM1A, SEPTIN11, GALC, RAP1GDS1, EDNRA, STEAP1, PSMD14, SIRPA, SLFN5, DCUN1D1, TMED10, PSEN1, ZNF654, C1GALT1, RHOJ, GNAQ, PRNP,
PCDHGC3, RAP2A, TMEM200B, RBBP8, DKK1, ZNF510, ZNF615, EVC2, MBIP, CAP1, CNEP1R1, IFTAP, GPX8, ARL3, GPR176, ADAM9, GPR150, EXOC5, LPAR1, RRAGC, CYGB, POPDC3, ARL6, ANXA5, NUDT12

Transcription factor: ZFP37 (ZFP37 zinc finger protein)
